Organism: Rattus norvegicus
Source: Rat Genome Database disease ontology annotations
Evidence codes: IEP expression pattern; ISO sequence orthology

Genes annotated directly (11):
- Angpt2 (angiopoietin 2): ISO PMID:15209761
- Apoh (apolipoprotein H): ISO PMID:11795690
- Brcc3 (BRCA1/BRCA2-containing complex subunit 3): ISO PMID:18323671
- Eng (endoglin): ISO PMID:18985316
- Fgf2 (fibroblast growth factor 2): ISO PMID:14706681
- Gapdh (glyceraldehyde-3-phosphate dehydrogenase): IEP PMID:12716756
- Gc (vitamin D binding protein): IEP PMID:3948765
- Ghrl (ghrelin and obestatin prepropeptide): ISO PMID:19046237
- Pappa (pappalysin 1): ISO PMID:9512318
- Vcam1 (vascular cell adhesion molecule 1): ISO PMID:20129688
- Vegfa (vascular endothelial growth factor A): IEP PMID:19048427

Further genes annotated to more specific terms (11):
Ctr9 Dis3 Dis3l2 Hnf4a Igf1 Igfbp3 Lipc Nf1 Nynrin Rnf135 Trim28

Disease: Pregnancy in Diabetics
The state of PREGNANCY in women with DIABETES MELLITUS. This does not include either symptomatic diabetes or GLUCOSE INTOLERANCE induced by pregnancy (DIABETES, GESTATIONAL) which resolves at the end of pregnancy.
Identifier: DOID:9000888
Synonyms: Pregnancy in Diabete; Pregnancy in Diabetes; Pregnancy in Diabetic
Parent terms: is a Pregnancy Complications
Child terms with annotated genes: Fetal Macrosomia (11)
